Organism: Homo sapiens
Source: miEAA, GO Annotations indirect mature

microRNAs (38):
hsa-miR-4768-3p, hsa-miR-8085, hsa-miR-450a-1-3p, hsa-miR-6731-5p, hsa-miR-98-5p, hsa-miR-887-5p, hsa-miR-4743-5p, hsa-miR-6801-5p, hsa-miR-3689a-3p, hsa-miR-3689c, hsa-miR-7977, hsa-miR-6779-5p, hsa-miR-5587-5p, hsa-miR-8060, hsa-miR-1273h-5p, hsa-miR-1225-3p, hsa-miR-4650-5p, hsa-miR-4779, hsa-miR-3122, hsa-miR-4695-5p, hsa-miR-1233-3p, hsa-miR-3689b-3p, hsa-miR-4266, hsa-miR-6807-5p, hsa-miR-4641,
hsa-miR-3913-5p, hsa-miR-30b-3p, hsa-miR-6788-5p, hsa-miR-4738-5p, hsa-miR-378a-5p, hsa-let-7b-5p, hsa-miR-6780a-5p, hsa-miR-6513-5p, hsa-miR-1972, hsa-miR-30c-1-3p, hsa-miR-6134, hsa-miR-30c-2-3p, hsa-miR-6878-5p

microRNA set: tRNA demethylase activity (GO:1990984)
